Transcription factor: PRDM12 (PR/SET domain 12)
Species: Homo sapiens
Database: ChEA3 tissue library, hematopoietic
Content: genes co-expressed with the factor in samples of this tissue

Co-expressed genes (300):
MRPS36P4, OR10H2, ZSCAN2, AC080125.1, GBP7, RPL12P7, LZIC, RNF6, RPL18AP7, IGHMBP2, FYRD1, XXYAC-YM21GA2.1, ZNF107, GBP4, RP11-332E4.1, RIPOR2, JMJD1C, AANAT, ASS1P10, NFYAP1, IL15, IDI1, HMGB3P10, RP11-651P23.2, NAPA,
UGP2, MORC2, CDC42P2, SIN3B, GRAP, RP11-335L23.2, HMGN2P10, UBN1, BMS1P15, NUP58P1, CALHM6, LGALS7B, RP11-430C1.2, SNURF, RP11-778J16.2, RP11-545E8.1, RP11-345P4.6, RP4-758J24.4, MCHR2, GPR45, CPLANE1, SNRPN, AL078584.1, NSUN2, MESTP1,
LL22NC03-80A10.6, THUMPD1P1, AC007906.1, USP1, ZSWIM7, STX3, SLC35E2A, PTENP1, XPR1, GDNF, GAPDHP64, RDH14, CCDC137, CKAP2P1, DNAJC8P1, RP13-88F20.1, GUK1, CTSLP2, RP11-419M24.4, IL18BP, AL590235.1, SRSF11, CDC42P6, SAP18, RP11-157J24.1,
SEC62, RP1-52D1.1, RP11-440D17.2, SOX4, MYO16, ATG12, RPS4Y2, RPL9P31, SMG1P1, RPS16P8, PPIAP32, AC109815.2, DGCR5, TLE1, AC007237.2, AC017081.1, AC017081.3, RPS7P14, GAN, PMS2P3, SAP18P2, BACH1, DPM3, ECSIT, FTLP8,
TLE4, ANKRD13A, ELP2, CD2AP, RP1-283E3.4, PBOV1, IGSF9, RPL7P39, TM4SF18, ZMYM2, MAPRE1, SNRNP27, VPS13A, ACTG1P17, ZSWIM6, ATP1B4, OMA1, RP11-7F18.1, RPL23AP72, DNAJC17, AP003068.18, PITPNM3, RP11-269C4.1, RNLS, RP11-317N8.4,
HMGB1P15, DNAJC8, EFHD1, UBE2E3, RP11-953B20.2, MROH7-TTC4, TMPRSS2, DCUN1D1, LDHAP1, RIMKLB, EBAG9P1, CHIC2, DIMT1, VN1R82P, CLCC1, KSR2, NACAP5, SEPTIN4, ANXA8, ZNF747, LRRC45, RP11-4M23.4, MTND4P6, TGM5, GAPDHP32,
RPL18AP8, ZFAND3, ROCK1, AL023875.1, SHPRH, TSPAN13, TPO, EIF3F, AC068831.17, GPR137C, CTD-2036J7.1, GRM6, UFC1, RP11-112N19.1, RP11-778D9.9, SYT17, CYB5B, VPS26C, RPS7P5, PIK3AP1, RPS7P11, ODAD3, AP1B1, ZNF428, LRP5L,
RP11-157L10.1, EPHB2, RP11-157L3.11, EPS15P1, MYT1L, CCDC38, UBA52P3, DYNC2I1, MVK, GAPDHP73, ATP6V1G1, C19orf44, MCRIP1, CDC42P3, SMG1P4, IRF2BPL, MPC2, NOP58, TSN, XKR5, MED6P1, RASSF6, GRAMD2A, RP11-941H19.2, DERL2,
NF2, ELF2, RPL7P37, PPP6C, PARK7, TTC39C, TP53, RP11-113A11.1, BAK1P1, RP11-260N14.1, PYDC2, OVOS2P, DCBLD1, CIAO3, ZBED5, DNAAF6, RP11-14K2.1, TMPRSS11B, BMS1P16, SLC25A41, FRYL, C5orf63, RP11-448N11.2, NUDT22, TLR10,
TLX3, TAPT1, TRBV12-2, CNOT6L, CCDC179, MLXIP, PRSS40A, TMEM150B, RRP15, RPS3AP39, RWDD2A, ACTG1P19, MAPRE1P1, HYAL1, RP11-137N23.1, SLX1B, LMLN, COPS3, PEX11G, ZBTB18, C1orf35, RPL7P25, RGS17, RP1-6P5.2, GAPDHP74,
Z97634.3, KCNC2, HLCS, CIDECP1, DENR, CLIP1, PHF20, CDH12, AC024560.3, TUBAP1, TMCC1, H2AZP4, ZC3H4, RP4-604A21.1, RPL21P10, TFEB, NPC1, XPNPEP1, ARHGEF7, CHCHD7, RETREG2, TNFSF9, MEST, MYH7B, ANKRD16,
GIPR, LCTL, RP11-69L16.6, MGAT4EP, F8A2, RPS11P6, PSMA1, CCDC24, RP1-228P16.1, RPS10P3, RP11-231N9.1, RMND5B, RP6-159A1.2, RP11-162A23.5, LL0XNC01-131B10.2, SNCAIP, CECR2, SMDT1, ZNF175, TERF1P2, PDP2, HNRNPA1P9, HIGD1AP3, AC004158.1, RPS26P11
